Disease: Neutrophilia (finding)
Species: Homo sapiens
Database: DisGeNET, all sources
UMLS: C0151683
Class: Finding

Score 0.1 to 0.3 (6):
- PTAFR (platelet activating factor receptor)
- MVK (mevalonate kinase)
- RAC2 (Rac family small GTPase 2)
- POMP (proteasome maturation protein)
- SLC35C1 (solute carrier family 35 member C1)
- OTULIN (OTU deubiquitinase with linear linkage specificity)
